Organism: Drosophila melanogaster
Source: Alliance of Genome Resources disease annotations
Evidence codes: IEA electronic annotation

Associated genes (1):
- CngA (Cyclic nucleotide-gated ion channel subunit A): implicated via orthology, IEA based on CNGA3 (Hsa), Cnga3 (Mmu)

Disease: achromatopsia 2
An achromatopsia that has material basis in homozygous or compound heterozygous mutation in the CNGA3 gene on chromosome 2q11.
Identifier: DOID:0110007
Synonyms: ACHM2; CNGA3-RELATED RETINOPATHY; RMCH2; Rod monochromacy 2; Rod monochromatism 2; total color blindness
Parent terms: is a autosomal recessive disease; is a achromatopsia
